# chordotonal organ of prothoracic segment

Organism: Drosophila melanogaster
Source: Alliance of Genome Resources curated wild-type expression

Any chordotonal organ (FBbt:00005215) that is part of some prothoracic segment (FBbt:00000017).

Genes expressed here (1):
- ato (atonal): (pupal stage, RNA in situ) PMID:8324823; (larval stage, RNA in situ) PMID:8324823; 1 more

Further genes annotated to more specific terms (5):
smid cato tau Gr28b sens

Identifier: FBbt:00004248
Synonyms: prothoracic chordotonal organ
Parent terms: is a chordotonal organ; part of prothoracic segment
Child terms with annotated genes: prothoracic dorsal triscolopidial chordotonal organ dch3 (1); adult chordotonal organ of prothoracic segment (5)
